H3K36me3_Colon Smooth Muscle
Homo sapiens, Harmonizome dataset Roadmap Epigenomics Histone Modification Site Profiles

Set type: histone modification site profile
Association: gene-histone modification site profile associations by modification of histone near gene in cell or tissue
Measurement: histone DNA-binding by ChIP-seq

Genes (210):
MIR570, SNORD31, BDNF-AS, SLC35E1, CDC27, C1RL-AS1, MIR4672, ARRDC1-AS1, SNORD34, MIR219A2, ACACB, TTLL3, ZCWPW2, KCNK7, RSL24D1, MIR663A, MIR1304, SNORA71C, SNORD66, MIR4709, FKSG29, PDX1, SNORD87, C6orf163, SNORD97,
MGAT5, SLC23A3, PHLPP2, ZGLP1, C11orf68, MIR302B, SNORA30, CNTRL, EVX1, POLR2M, MIR938, MIR4315-2, RPL41, ADGRF3, LIN7C, RAD1, GNRH1, KLRA1P, C6orf62, MIR4723, MIR4680, MANF, SCARNA9, SNORA63, MIR219B,
LCOR, SCARNA14, MIR26A2, MIR455, SCARNA3, PIK3C2B, SNORD37, MIR452, SNORD38A, IFNK, SNORA20, SNORA61, ALDH1A2, RGL4, SNORD88B, OSR2, MIR25, LOC440300, MIR18A, SNORD38B, WDR97, SNORA54, SNORD29, MIR4721, SNORD19,
MIR4647, SNORD71, MIR4653, RSF1, MIR4759, SCARNA7, LOC441455, MIR4730, MIR302C, MIR4656, SNORD42A, SNORD33, SNORA4, B4GALT2, AAMDC, SND1-IT1, DDAH2, MIR374A, KLF10, H3P6, HOXA5, SNORD22, BCL2L1, SNORA41, MIR29A,
SNORD58A, GHRLOS, SNORD88A, ZNRD2, MIR20A, MIR21, PPP1R16A, MIR3687-1, SNORD30, UBAP1L, MIR1234, MIR4458, MIR1262, TSPAN18, MYO5A, SNORD116-2, C11orf42, SNORA6, SNORA31, ROCK1P1, SYCE1L, TMED10P1, SCARNA1, PSENEN, VCPKMT,
SNORD4B, ISG20L2, ITPRIP, TRIM78P, SNORD10, LOC100507346, MIR545, EMC7, ZNF439, SNORD124, ARF1, MIR3192, DEPP1, LOC100506801, DQX1, CARINH, MIR4315-1, EXOSC4, MIR4695, LOC100129148, LOC100130705, MIR4256, SNORD11B, PEX11B, ZNF606,
MIR3911, AGER, MIR186, SNX16, CCL27, MIR106B, DLEU2L, SNORA53, SNORA10, SCARNA11, DRAP1, PLA2G4B, USP20, SNORD77, PITPNM2, SF3B1, PRDM13, KDM6B, HECTD3, SNORD76, SNORD116-5, NFYC, MIR4691, MIR4777, GNG3,
PTPN6, NRON, MIR671, RHOB, TMEM81, SNORA23, RPL13P5, LOC100128361, SNORD116-14, SNORD138, GNB3, SNORA74A, SNORD15B, SNORD75, LOC728024, DYNLT4, C9orf78, MIR33B, SNORD117, H3-3A, PBXIP1, SNORD116-6, CCDC93, HPGD, EHMT1,
KDM5A, MIR3909, MIR17, LOC100129931, GNRHR2, MIR922, MIR19A, SNORD83A, SNORA18, MIR93
